Gene list: Liquid Tumor
Species: Homo sapiens
Database: Harmonizome dataset DisGeNET Gene-Disease Associations
Link: https://www.disgenet.org/browser/0/1/0/C3890429
Set type: disease
Association: gene-disease associations curated from genetic association studies
Measurement: genetic association by data aggregation from genome-wide association and other genetic association studies

Genes (21):
ABL1 ASH2L BRD4 CALR CD180 CD19 CHEK1 CYLD GATA1 GPR65 IKZF1 IL2 IL6 MSI2 MTTP MYC PIK3CA PIK3CB PIK3CD PIK3CG TP53
